Set: regulation of natural killer cell activation
Species: Homo sapiens
Database: Harmonizome dataset GO Biological Process Annotations 2015
Description: Any process that modulates the frequency, rate or extent of natural killer cell activation. (Gene Ontology, GO_0032814)
Link: http://amigo.geneontology.org/amigo/term/GO:0032814
Set type: biological process

Genes (27):
- AP1G1 (adaptor related protein complex 1 subunit gamma 1)
- AXL (AXL receptor tyrosine kinase)
- BLOC1S3 (biogenesis of lysosomal organelles complex 1 subunit 3)
- BLOC1S6 (biogenesis of lysosomal organelles complex 1 subunit 6)
- FLT3LG (fms related receptor tyrosine kinase 3 ligand)
- GAS6 (growth arrest specific 6)
- HPS1 (HPS1 biogenesis of lysosomal organelles complex 3 subunit 1)
- IL12A (interleukin 12A)
- IL12B (interleukin 12B)
- IL15 (interleukin 15)
- IL18 (interleukin 18)
- IL21 (interleukin 21)
- IL23A (interleukin 23 subunit alpha)
- IL23R (interleukin 23 receptor)
- LAMP1 (lysosome associated membrane protein 1)
- LYST (lysosomal trafficking regulator)
- MICA (MHC class I polypeptide-related sequence A)
- PGLYRP1 (peptidoglycan recognition protein 1)
- PGLYRP2 (peptidoglycan recognition protein 2)
- PGLYRP3 (peptidoglycan recognition protein 3)
- PGLYRP4 (peptidoglycan recognition protein 4)
- PTPN22 (protein tyrosine phosphatase non-receptor type 22)
- RHBDD3 (rhomboid domain containing 3)
- STAT5A (signal transducer and activator of transcription 5A)
- STAT5B (signal transducer and activator of transcription 5B)
- TICAM1 (TIR domain containing adaptor molecule 1)
- ZBTB1 (zinc finger and BTB domain containing 1)
